# Suvorexant

Organism: Homo sapiens
Source: DSigDB
Evidence: approved drug, PubChem bioassay activity

Targets (2):
- HCRTR1 (hypocretin receptor 1): Ki 0.00055 uM; IC50 0.05 uM
- HCRTR2 (hypocretin receptor 2): Ki 0.00035 uM; IC50 0.056 uM
